GO term: regulation of translational elongation
Species: Sus scrofa
Database: Gene Ontology annotations
Description: Any process that modulates the frequency, rate, extent or accuracy of translational elongation.
Identifier: GO:0006448
Parent terms: is a regulation of translation
Regulates: regulates translational elongation
Child terms with annotated genes: negative regulation of translational elongation (3); positive regulation of translational elongation (2); regulation of cytoplasmic translational elongation (1); regulation of translational frameshifting (2)
Aspect: biological process
Evidence codes: IEA electronic annotation

Genes annotated directly (2):
- ALKBH1 (alkB homolog 1, histone H2A dioxygenase): involved in, IEA
- METTL18 (methyltransferase 18, RPL3 N3(tau)-histidine): involved in, IEA

Further genes annotated to more specific terms (6):
- SRP9 (signal recognition particle 9)
- USP16 (ubiquitin specific peptidase 16)
- RACK1 (receptor for activated C kinase 1)
- AARS1 (alanyl-tRNA synthetase 1)
- SHFL (shiftless antiviral inhibitor of ribosomal frameshifting)
- EIF5A2 (eukaryotic translation initiation factor 5A2)
